Set: spastic paraplegia
Species: Homo sapiens
Database: Harmonizome dataset HPO Gene-Disease Associations
Description: Spasticity and weakness of the leg and hip muscles. (Human Phenotype Ontology, HP_0001258)
Link: http://compbio.charite.de/hpoweb/showterm?id=HP:0001258
Set type: phenotype
Association: gene-phenotype associations by mapping disease genes to disease phenotypes
Measurement: association by data aggregation

Genes (31):
VAMP1, STXBP1, SLC16A2, DDHD2, KDM5C, SPART, DDHD1, CYP2U1, L1CAM, SPAST, GAN, SPG21, PLP1, ALS2, NIPA1, HSPD1, SPG11, PDHX, SLC33A1, PNPLA6, ZFYVE26, RTN2, ABCD1, REEP1, PAX3,
SPG7, WASHC5, CYP7B1, CCT5, SLC2A1, MTRFR
